Organism: Homo sapiens
Source: miEAA, NPInter mature

microRNAs (4):
hsa-miR-135b-5p, hsa-miR-339-5p, hsa-miR-361-3p, hsa-miR-5590-3p

microRNA set: NONHSAG020846
